regulation of dephosphorylation
Homo sapiens, Harmonizome dataset GO Biological Process Annotations 2023

Any process that modulates the frequency, rate or extent of removal of phosphate groups from a molecule. (Gene Ontology, GO_0035303)

Link: http://amigo.geneontology.org/amigo/term/GO_0035303
Set type: biological process
Association: gene-biological process associations from curated gene annotations
Measurement: association by literature curation

Genes (16):
- SMG5 (SMG5 nonsense mediated mRNA decay factor)
- SMG6 (SMG6 nonsense mediated mRNA decay factor)
- PPP1R16B (protein phosphatase 1 regulatory subunit 16B)
- IGBP1C (IGBP1 family member C)
- MTMR3 (myotubularin related protein 3)
- SMG7 (SMG7 nonsense mediated mRNA decay factor)
- MTMR1 (myotubularin related protein 1)
- MTMR2 (myotubularin related protein 2)
- INPP5K (inositol polyphosphate-5-phosphatase K)
- CDK5RAP3 (CDK5 regulatory subunit associated protein 3)
- MTMR9 (myotubularin related protein 9)
- ROCK1 (Rho associated coiled-coil containing protein kinase 1)
- IGBP1 (immunoglobulin binding protein 1)
- MTMR4 (myotubularin related protein 4)
- PPP1R17 (protein phosphatase 1 regulatory subunit 17)
- SRC (SRC proto-oncogene, non-receptor tyrosine kinase)
